# DHX58

Organism: Homo sapiens
Source: miEAA, NPInter mature

microRNAs (4):
- hsa-miR-3184-3p
- hsa-miR-423-5p
- hsa-miR-346
- hsa-miR-6893-3p
